spermine catabolic process
Drosophila melanogaster, Gene Ontology annotations

The chemical reactions and pathways resulting in the breakdown of spermine, a polybasic amine found in human sperm, in ribosomes and in some viruses and involved in nucleic acid packaging.

Identifier: GO:0046208
Synonyms: spermine breakdown; spermine catabolism; spermine degradation
Parent terms: is a polyamine catabolic process; is a spermine metabolic process
Aspect: biological process
Evidence codes: TAS traceable author statement

Genes annotated directly (3):
- CG7737 (uncharacterized protein): involved in, TAS PMID:40770267
- CG8032 (uncharacterized protein): involved in, TAS PMID:40770267
- CG4210 (uncharacterized protein): involved in, TAS PMID:40770267
